microRNA set: Fc receptor mediated stimulatory signaling pathway (GO:0002431)
Species: Homo sapiens
Database: miEAA, GO Annotations indirect mature

microRNAs (53):
- hsa-let-7a-5p
- hsa-let-7b-5p
- hsa-let-7c-5p
- hsa-let-7d-5p
- hsa-let-7e-5p
- hsa-let-7f-5p
- hsa-let-7g-5p
- hsa-let-7i-5p
- hsa-miR-10b-3p
- hsa-miR-122-5p
- hsa-miR-1225-3p
- hsa-miR-1304-3p
- hsa-miR-143-5p
- hsa-miR-187-5p
- hsa-miR-205-5p
- hsa-miR-221-3p
- hsa-miR-222-3p
- hsa-miR-3122
- hsa-miR-3135b
- hsa-miR-3148
- hsa-miR-32-3p
- hsa-miR-3652
- hsa-miR-3913-5p
- hsa-miR-4278
- hsa-miR-4330
- hsa-miR-4430
- hsa-miR-4458
- hsa-miR-4500
- hsa-miR-450a-1-3p
- hsa-miR-4639-3p
- hsa-miR-4643
- hsa-miR-466
- hsa-miR-4668-5p
- hsa-miR-4716-3p
- hsa-miR-4731-3p
- hsa-miR-4789-3p
- hsa-miR-4801
- hsa-miR-504-3p
- hsa-miR-548c-3p
- hsa-miR-548v
- hsa-miR-564
- hsa-miR-5693
- hsa-miR-5698
- hsa-miR-625-5p
- hsa-miR-628-5p
- hsa-miR-6499-3p
- hsa-miR-6513-5p
- hsa-miR-6732-5p
- hsa-miR-6794-3p
- hsa-miR-6794-5p
- hsa-miR-6805-5p
- hsa-miR-891a-3p
- hsa-miR-98-5p
